Organism: Sus scrofa
Source: TISSUES (Jensen lab), knowledge channel; confidence from 1 to 5
Aspect: BrendaTissueOBO

Genes annotated directly (1):
- D2HGDH (D-2-hydroxyglutarate dehydrogenase): confidence 4, UniProtKB-RC

Term: colon
The part of the large intestine that extends from the cecum to the rectum.
Identifier: BTO:0000269
Parent terms: part of large intestine; part of colorectum
